Organism: Mus musculus
Source: miEAA, miRTarBase mature

microRNAs (1):
mmu-miR-1199-5p

microRNA set: Ppcdc
